Organism: Escherichia coli K-12
Source: Gene Ontology annotations
Aspect: cellular component
Evidence codes: IBA biological aspect of ancestor; IDA direct assay; IPI physical interaction

Genes annotated directly (6):
- gcl (glyoxylate carboligase): part of, IBA
- ilvB: part of, IPI PMID:18193896; IDA PMID:6360995; IBA
- ilvH: part of, IPI PMID:11243831
- ilvI: part of, IPI PMID:11243831; IBA
- ilvM: part of, IPI PMID:9581571
- ilvN: part of, IPI PMID:18193896; IDA PMID:6360995

GO term: acetolactate synthase complex
A dimeric (a large and a small chain) or tetrameric (two large and two small chains) enzyme complex. Catalyzes the formation of acetolactate from pyruvate.
Identifier: GO:0005948
Synonyms: acetohydroxyacid synthase complex
Parent terms: is a transferase complex; part of cytoplasm
